# transgene expression undetectable

Organism: Caenorhabditis elegans
Source: WormBase phenotype annotations

The expression of a gene product produced by DNA coded for by exogenous genetic material that has been introduced into the organism is reduced below the threshold of detection.

Genes whose perturbation gives this phenotype (70):
- bar-1 (Beta-catenin/armadillo-related protein 1): (allele) WBPaper00024898
- mys-1 (Histone acetyltransferase Tip60 homolog): (RNAi) WBPaper00035979
- mdf-2 (HORMA domain-containing protein;Mitotic spindle assembly checkpoint protein MAD2A): (RNAi) WBPaper00032463
- vep-1 (Myb-like domain-containing protein): (RNAi) WBPaper00042204
- spe-9 (Sperm transmembrane protein 9): (allele) WBPaper00040312
- egl-20 (Protein Wnt): (allele) WBPaper00003428; (allele) WBPaper00024898
- mex-1 (C3H1-type domain-containing protein): (RNAi) WBPaper00004636
- set-16 (PHD-type domain-containing protein): (RNAi) WBPaper00035979
- F17C11.14 (ncRNA): (RNAi) WBPaper00042204
- Y43B11AR.7 (ncRNA): (RNAi) WBPaper00042204
- daf-16 (Forkhead box protein O): (RNAi) WBPaper00032980
- fos-1 (Transcription factor fos-1): (RNAi) WBPaper00028986
- lin-11 (Protein lin-11): (allele) WBPaper00041660
- eat-6 (Sodium/potassium-transporting ATPase subunit alpha): (RNAi) WBPaper00042204
- eif-1.A (Eukaryotic translation initiation factor 4C): (RNAi) WBPaper00042204
- pie-1 (Pharynx and intestine in excess protein 1): (RNAi) WBPaper00004636; (RNAi) WBPaper00004995
- ceh-6 (Homeobox protein ceh-6): (RNAi) WBPaper00030881
- eef-2 (Elongation factor 2): (RNAi) WBPaper00042204
- mex-5 (Zinc finger protein mex-5): (RNAi) WBPaper00046960
- sap-49 (Splicing factor 3B subunit 4): (RNAi) WBPaper00042204
- eri-1 (3'-5' exonuclease eri-1): (RNAi) WBPaper00030881
- atg-18 (Autophagy-related protein 18): (allele) WBPaper00040312
- let-526 (ARID domain-containing protein): (RNAi) WBPaper00046953
- mom-2 (Protein mom-2): (RNAi) WBPaper00004636; (RNAi) WBPaper00004995
- daf-9 (3-ketosteroid oxygenase;Cytochrome P450): (allele) WB:WBVar00241518
- glp-1 (glp-1/Notch intracellular domain): (RNAi) WBPaper00004636
- eef-1G (putative elongation factor 1-gamma): (RNAi) WBPaper00042204
- csp-2 (Putative inactive caspase subunit p14): (RNAi) WBPaper00042204
- med-1 (GATA-type domain-containing protein): (RNAi) WBPaper00004636
- pos-1 (RNA-binding protein pos-1): (RNAi) WBPaper00004636
- skn-1 (BZIP domain-containing protein;Protein skinhead-1): (allele) WBPaper00034727; (RNAi) WBPaper00004636; (RNAi) WBPaper00024645
- pal-1 (Homeobox protein pal-1): (RNAi) WBPaper00004995
- lit-1 (Serine/threonine kinase NLK): (RNAi) WBPaper00004636; (RNAi) WBPaper00046953
- hsf-1 (Heat shock transcription factor hsf-1): (RNAi) WBPaper00028487
- spn-4 (RRM domain-containing protein): (RNAi) WBPaper00004995
- xpf-1 (DNA repair endonuclease XPF): (RNAi) WBPaper00042204
- nog-1 (Nucleolar GTP-binding protein 1): (RNAi) WBPaper00042204
- repo-1 (Splicing factor 3A subunit 2): (RNAi) WBPaper00046953
- rsl-24D1 (putative ribosome biogenesis protein RLP24): (RNAi) WBPaper00042204
- med-2 (GATA-type domain-containing protein): (RNAi) WBPaper00004636
- lin-17 (Frizzled-4): (allele) WBPaper00003428
- taf-9 (Transcription initiation factor TFIID subunit 9): (RNAi) WBPaper00004890
- pha-4 (Defective pharyngeal development protein 4): (RNAi) WBPaper00004994
- zyg-1 (putative serine/threonine-protein kinase zyg-1): (RNAi) WBPaper00032463
- F17C11.15 (ncRNA): (RNAi) WBPaper00042204
- wrm-1 (Armadillo repeat-containing protein wrm-1): (RNAi) WBPaper00004636
- ceh-20 (Homeobox protein ceh-20): (RNAi) WBPaper00004482
- snfc-5 (SWI/SNF Subunit INI1 DNA binding domain-containing protein): (RNAi) WBPaper00046953
- sptf-3 (Specificity protein transcription factor 3): (RNAi) WBPaper00046953
- daf-12 (Nuclear hormone receptor HR3;Nuclear hormone receptor family member daf-12): (allele) WB:WBVar00241534
- bub-3 (Mitotic checkpoint protein bub-3): (RNAi) WBPaper00032463
- utx-1 (JmjC domain-containing protein): (RNAi) WBPaper00035979
- dph-1 (2-(3-amino-3-carboxypropyl)histidine synthase subunit 1): (RNAi) WBPaper00042204
- pno-1 (RNA-binding protein pno-1): (RNAi) WBPaper00042204
- copg-1 (Coatomer subunit gamma;putative coatomer subunit gamma): (RNAi) WBPaper00042204
- taf-10 (Transcription initiation factor TFIID subunit 10): (RNAi) WBPaper00004890
- cbp-1 (Protein cbp-1): (RNAi) WBPaper00046953
- tbx-33 (Putative T-box protein 33): (RNAi) WBPaper00046953
- nhr-10 (Nuclear hormone receptor family member nhr-10): (RNAi) WBPaper00042204
- plp-1 (Transcriptional activator plp-1): (RNAi) WBPaper00032400
- rpoa-2 (DNA-directed RNA polymerase I subunit RPA2 homolog): (RNAi) WBPaper00042204
- cyd-1 (G1/S-specific cyclin-D): (allele) WBPaper00026839
- taf-4 (Transcription initiation factor TFIID subunit 4): (RNAi) WBPaper00004890
- ama-1 (DNA-directed RNA polymerase II subunit RPB1): (RNAi) WBPaper00004890; (RNAi) WBPaper00006181
- san-1 (BUB1 N-terminal domain-containing protein): (RNAi) WBPaper00032463
- sbp-1 (Processed sterol regulatory element binding protein sbp-1): (RNAi) WBPaper00042204
- unc-51 (Serine/threonine-protein kinase unc-51): (allele) WBPaper00040312
- pop-1 (Protein pop-1): (RNAi) WBPaper00004636; (RNAi) WBPaper00003331; (RNAi) WBPaper00046953
- pabp-2 (RRM domain-containing protein): (RNAi) WBPaper00042204
- rps-4 (Small ribosomal subunit protein eS4): (RNAi) WBPaper00042204

Further genes annotated to more specific terms (7):
- cog-1 (Homeobox domain-containing protein)
- eor-2 (EOR-2)
- fozi-1 (Formin-homology and zinc finger domains protein 1)
- lin-39 (Homeobox protein lin-39)
- mab-5 (Homeobox protein mab-5)
- odr-7 (Nuclear hormone receptor family member odr-7)
- R03C1.6 (ncRNA)

Identifier: WBPhenotype:0001375
Parent terms: is a transgene expression reduced
Child terms with annotated genes: transgene expression undetectable cell specific (10)
